# GOMF_DEACYLASE_ACTIVITY

Organism: Mus musculus
Source: MSigDB 2026.2.Mm, GO molecular function

deacylase activity

Members (100):
Aars2, Ces1f, Acot5, Hdac10, Aadac, Mier2, Dtd2, Ces1h, Abcd2, Hdac11, Pla2g6, Hibch, Sirt1, Acnat1, Olah, Ces2h, Mta2, Hdac4, Ces1d, Acsbg2, Them4, Hnf4a, Macrod1, Pigl, Sirt5,
Acot4, Sirt7, Hdac2, Ppt2, Ndst3, Acot11, Ndst1, Lars2, Ces1g, Iars2, Acot3, Desi2, Hdac9, Ces2a, Acot10, Oard1, Acot7, Ces2e, Ces2f, Adprs, Acot2, Acot6, Vars1, Acot13, Hdac3,
Hdac7, Them5, Acot12, Sirt3, Amdhd2, Aarsd1, Pgap1, Tars2, Dtd1, Sirt6, Suds3, Hdac8, Abcd1, Ydjc, Ces1e, Prorsd1, Ppt1, Sirt2, Ces1a, Ces2g, Mblac2, Ces1c, Ces2c, Desi1, Vars2,
Iars1, Acot1, Atxn3, Clybl, Macrod2, Sirt4, Baat, Acot9, Acat3, Ces2b, Mier1, Hdac1, Aars1, Lars1, Ndst4, Abcd3, Hadha, Hdac5, Acaa2, Ndst2, Acot8, Ces1b, Hdac6, Cln5, Acnat2

Exact source: GO:0160215
